# ZICRONAPINE

Organism: Homo sapiens
Source: DGIdb

Targets (4):
- DRD1 (dopamine receptor D1): TTD
- DRD4 (dopamine receptor D4): TdgClinicalTrial
- HTR2A (5-hydroxytryptamine receptor 2A): TTD
- DRD2 (dopamine receptor D2): TTD
